Reticulate acropigmentation of Kitamura
Homo sapiens, DisGeNET, curated associations

UMLS: C0406811
Class: Disease or Syndrome

Associated genes (4):
- ADAM10 (ADAM metallopeptidase domain 10): score 0.72; CTD, GENOMICS_ENGLAND, ORPHANET, UNIPROT; 1 papers
- KRT5 (keratin 5): score 0.30; CTD; 0 papers
- POFUT1 (protein O-fucosyltransferase 1): score 0.30; CTD; 0 papers
- POGLUT1 (protein O-glucosyltransferase 1): score 0.30; CTD; 0 papers
